Autosomal recessive spastic paraplegia type 83
Homo sapiens, Orphanet rare diseases and associated genes

Identifier: ORPHA:631076
Parent terms: is a Autosomal recessive pure spastic paraplegia

Associated genes (1):
- HPDL (4-hydroxyphenylpyruvate dioxygenase like): disease-causing germline mutation(s), PMID:33188300
